serine-type endopeptidase activity (GO:0004252)
Danio rerio, FishEnrichr library GO Molecular Function 2018

Set type: genes annotated to a Gene Ontology molecular function

Genes (48):
si:dkey-33m11 zmp:0000001088 ela3l plaub pik3ip1 LOC100004427 c1s.2 hgfa si:ch211-51a6 rhbdf1a zgc:123295 tysnd1 plat hp si:dkeyp-93a5 cela1.3 zgc:92590 st14b zgc:112038 ela2 zgc:123217 cela1.6 cela1.5 prss1 zgc:92313
c1r hgfb masp2 zgc:154142 habp2 plaua zgc:153968 si:dkey-57c15 rhbdf1b masp1 zgc:112285 prss59 zgc:171509 cela1.4 cela1.1 mst1 zgc:163079 LOC103908930 LOC560023 plg si:dkey-32n7 si:ch73-127m5 si:dkey-16l2
